HP_DELAYED_ABILITY_TO_ROLL_OVER
Homo sapiens, MSigDB 2026.2.Hs, Human Phenotype Ontology

Delayed ability to roll over. Delayed achievement of the ability to roll front to back and back to front. []

Exact source: HP:0032989

Members (24):
MRPS25, ACTA1, MECP2, PGAP1, MED16, YWHAZ, TAF8, SON, ADCY5, CELF2, NAV3, SLC31A1, UBR5, RNU5B-1, NDUFA8, ATP6V0A1, LMNA, VRK1, RNU2-2, KLHL20, SLC25A12, MOCS3, VPS35L, YIF1B
